neuron development
Macaca mulatta, Gene Ontology annotations

The process whose specific outcome is the progression of a neuron over time, from initial commitment of the cell to a specific fate, to the fully functional differentiated cell.

Identifier: GO:0048666
Parent terms: is a cell development; part of neuron differentiation
Child terms with annotated genes: noradrenergic neuron development (3); neuron recognition (29); central nervous system neuron development (34); neuron projection development (396); neuromast hair cell development (1); photoreceptor cell development (15); neuron maturation (18); cell morphogenesis involved in neuron differentiation (238); peripheral nervous system neuron development (3); inner ear receptor cell development (17)
Aspect: biological process
Further genes annotated only to more specific terms: 443
Evidence codes: IBA biological aspect of ancestor; IEA electronic annotation

Genes annotated directly: involved in, IEA (17):
ASCL1, ATAT1, GABRA5, GABRB2, GABRB3, HS6ST1, ISL2, KDM1A, MYO7A, PACSIN1, POU3F2, TDP2, TENM4, TGFB2, THOC2, UGCG, UGDH

Genes annotated directly: involved in, IBA (18):
- LINGO1 (leucine rich repeat and Ig domain containing 1)
- DMD (dystrophin)
- RHOXF2 (Rhox homeobox family member 2)
- ALX4 (ALX homeobox 4)
- DRGX (dorsal root ganglia homeobox)
- ESX1 (ESX homeobox 1)
- PHOX2B (paired like homeobox 2B)
- RHOXF1 (Rhox homeobox family member 1)
- PHOX2A (paired like homeobox 2A)
- PBX2 (PBX homeobox 2)
- ARX (aristaless related homeobox)
- VSX1 (visual system homeobox 1)
- PBX1 (PBX homeobox 1)
- PBX3 (PBX homeobox 3)
- PBX4 (PBX homeobox 4)
- ATP8A2 (ATPase phospholipid transporting 8A2)
- ALX3 (ALX homeobox 3)
- ISX (intestine specific homeobox)
